Organism: Homo sapiens
Source: Enrichr library Rummagene signatures
Set type: gene sets mined from supplementary tables of open-access papers
Resource: https://rummagene.com/

Labelled up (326):
USP21, ABHD12B, SERPINH1, APLN, PPP1R37, WDR18, MICAL2, LFNG, XKR4, RNF170, COL1A1, SOD3, KMT2E, RGCC, CIRBP, GHITM, GJB1, CBX8, METTL16, GIPR, NPAS3, CDC42EP1, SETD7, IGFBP6, LYNX1-SLURP2,
IGSF1, GADD45A, HEXA, HSPH1, TAGLN3, CYP11A1, KCNIP3, PTN, CCND1, PKIA, DESI1, RTCA, KLHL7, LMAN2L, EIF1AD, APLNR, ANXA6, LBHD1, SOX18, ENG, CCL27, EXOC7, MYH7B, CALN1, POLRMT,
TOMM20, PEX6, ACSBG1, ANKRD16, VWA1, GLMP, KRT80, FBXL4, ALDH6A1, MRPS21, TMEM278, SGSM1, UGGT2, DOK3, RBM28, NAA35, STIP1, MAG, LRRK2, GLTP, STMN1, SCN3A, IMPG2, CFAP46, MT-CYB,
MRM1, HTR2C, ALDH1A1, YLPM1, MANF, ZNF483, RPL5, RSPH10B2, ABCG1, NRGN, PDIA4, HRK, BCAS1, FKBP5, TPCN2, CROCC, CLIC4, HNRNPCL4, WNT10B, GAMT, JOSD2, DLK1, CCK, DZIP1, IER5,
MYL4, RIT1, CA11, HSPA5, LRRC27, R3HDM2, HNRNPC, AGT, NES, CLN6, PLEKHB1, CNP, ZFAND6, TBC1D19, AQP4, DMTN, PCP4, KCNJ10, ZNF410, INF2, THBD, COL3A1, SHANK2, GRIK4, SEMA4A,
QTMAN, CALR, PLP1, PFKFB3, UBR3, HSP90B2P, HSPA1B, NKD1, PLXNB3, KLHL40, PADI2, ABCA1, WDFY4, AP1B1, COL4A2, RIMKLB, STAC2, DDX21, DOCK5, FKBP4, RASGRF1, HSPB1, HS3ST2, SERINC2, CFP,
USP34, SLC1A6, GLT8D1, ARHGEF28, PRRT1, ATOSA, PCM1, RMND1, EPHB1, ZNF316, BRD9, OLIG1, EML2, ERBB3, RAB7B, SUCO, SPRED3, PEG3, ARAP3, EPDR1, PLA2G7, MYH7, RGS5, PLA2G4E, CDKL3,
EXD2, HSP90B1, EPOP, ZNF436, NSDHL, DCBLD2, MLEC, ITGB4, DEAF1, GSN, SCN5A, WFIKKN2, MT-CO1, WDR6, COL1A2, ADGRE1, COL26A1, MSMO1, RABL6, CACNA1B, CCDC163, MAPK11, LAMP5, TOX3, NXF1,
ARHGAP33, PIGA, TP53INP2, ROBO3, RASGRP3, ETNPPL, RBM3, P4HA1, ABI1, UFM1, TNIK, KLHL11, CRYAB, MOBP, PAQR7, SPHK1, EEF2K, C4B, S1PR5, SPTLC2, THRA, FLT1, TFRC, RANBP17, FAM193B,
SMYD3, FLNB, FBN1, BGN, ABCC6, CYS1, SCD, CACNA2D2, ZNF365, ADAM8, HNRNPCL1, DCAF7, SH3RF2, BAHCC1, NT5C3B, RGS16, GALNT15, ITPR3, BBLN, UGT8, UVSSA, GPR137B, HEATR1, IGSF9B, SPARC,
CLDN5, RAB15, C4B_2, SEMA7A, CNOT1, TMEM63A, CNTN2, CARF, USP10, TAF9, FMNL1, LRRCC1, VMP1, CLK3, HAPLN4, MTTP, R3HDM1, ERMN, THBS3, GNG11, HTR2A, GALT, AKT2, NEFH, SLC2A4,
TJAP1, TENM1, SDF2L1, HSPG2, EFNB2, FANCM, LHPP, GJC2, MT-ND1, XBP1, MRS2, PHLDB1, HIPK4, ZNHIT1, SLC5A3, BCAP31, NEFM, CA2, IPO9, SREBF1, CCDC184, USP13, ANKRD12, DNAJB11, PHKA2,
HIRA, WDFY1, CMTM5, RSPH10B, ITGA10, PLOD1, LYNX1, REV3L, TBX3, PDIA6, MYOC, MRPL12, STAG3, IGFBP2, QDPR, SUN1, ELP1, HNRNPCL2, MTF2, MAP6D1, ACAA1, TRA2A, TOMM40L, C4A, CLSPN,
IGF2

Set: PMC8477010-Table 2.XLSX-Veh-KW-Supplementary Table 2 Lists Of Up- And Downregulated DEGs In Veh-K W Mem-K W KO-M V WT-M V Transcripts
Study: PMC8477010
